Organism: Drosophila melanogaster
Source: Gene Ontology annotations
Aspect: biological process
Evidence codes: IBA biological aspect of ancestor; IDA direct assay; IEA electronic annotation; IMP mutant phenotype

Genes annotated directly (6):
- Ask1 (Apoptotic signal-regulating kinase 1): involved in, IBA
- lic (licorne): involved in, IMP PMID:25254641; IDA PMID:9584193
- Mekk1 (Mekk1): involved in, IMP PMID:25254641; IBA
- p38a (p38a MAP kinase): involved in, IDA PMID:9584193; IEA
- p38b (p38b MAP kinase): involved in, IDA PMID:9584193; IEA
- p38c (p38c MAP kinase): involved in, IMP PMID:25254641

GO term: p38MAPK cascade
A MAPK cascade containing at least the p38MAPK (MAPK14) MAP kinase, or Hog1 in yeast. It starts with the activation of a MAP3K, and the consecutive activation of a MPK2K and of p38MAPK. The cascade can also contain an additional tier: the upstream MAP4K. The kinases in each tier phosphorylate and activate the kinases in the downstream tier. The p38MAPK cascade is activated by stress signals, including hyperosmolarity, as well as by G protein-coupled receptors, growth factors, and cytokines, and results in cellular responses such as cell proliferation, cell differentiation, apoptosis and inflammation.
Identifier: GO:0038066
Synonyms: p38 cascade; p38 MAPK cascade
Parent terms: is a MAPK cascade
